DUSP4 (Homo sapiens): relations recorded in curated interaction databases

DUSP4 interacts with ABHD14B (BioGRID) [PMID 27432908]; ACOT7 (BioGRID) [PMID 27432908]; ACTR1B (BioGRID) [PMID 27432908]; ACTR2 (IntAct/BioGRID) [PMID 31980649]; ADRM1 (IntAct/BioGRID) [PMID 31980649]; AHSG (IntAct/BioGRID) [PMID 31980649]; AMBRA1 (BioGRID) [PMID 27432908]; AMY1A (IntAct/BioGRID) [PMID 31980649]; AMY1B (IntAct/BioGRID) [PMID 31980649]; AMY1C (IntAct/BioGRID) [PMID 31980649]; AMY2A (IntAct/BioGRID) [PMID 31980649]; AMY2B (IntAct/BioGRID) [PMID 31980649]; AP3S1 (BioGRID) [PMID 27432908]; APP (BioGRID) [PMID 21832049]; ATXN1 (BioGRID) [PMID 29852174]; CAD (IntAct/BioGRID) [PMID 31980649]; CCAR2 (IntAct/BioGRID) [PMID 31980649]; CD59 (IntAct/BioGRID) [PMID 31980649]; COA7 (BioGRID) [PMID 27432908]; CORO1C (IntAct/BioGRID) [PMID 31980649]; CRMP1 (IntAct/BioGRID) [PMID 21900206]; CTNNA1 (IntAct/BioGRID) [PMID 31980649]; DBN1 (IntAct/BioGRID) [PMID 31980649]; DDX39B (IntAct/BioGRID) [PMID 31980649]; DSG2 (IntAct/BioGRID) [PMID 31980649].
DUSP4 interacts with DSP (IntAct/BioGRID) [PMID 31980649]; DUSP12 (BioGRID) [PMID 27432908]; DUSP13A (BioGRID) [PMID 27432908]; DUSP13B (BioGRID) [PMID 27432908]; DYNC2I2 (BioGRID) [PMID 27432908, 28675297, 33961781]; EEF1AKMT3 (BioGRID) [PMID 33961781]; EIF3C (IntAct/BioGRID) [PMID 27880917]; EPCAM (IntAct/BioGRID) [PMID 31980649]; G3BP2 (IntAct/BioGRID) [PMID 31980649]; GATD3 (BioGRID) [PMID 27432908]; GID8 (IntAct/BioGRID) [PMID 31980649]; GNAI2 (IntAct/BioGRID) [PMID 31980649]; GNB2 (IntAct/BioGRID) [PMID 31980649]; GNB4 (IntAct/BioGRID) [PMID 31980649]; GNG12 (IntAct/BioGRID) [PMID 31980649]; GORASP2 (IntAct/BioGRID) [PMID 32296183]; GRIN1 (HPRD) [PMID 10862698]; GRIN2D (HPRD) [PMID 10862698]; H3-7 (BioGRID) [PMID 33961781]; HNRNPH1 (BioGRID) [PMID 26760575]; HSD17B4 (BioGRID) [PMID 27432908]; HSPA5 (IntAct/BioGRID) [PMID 31980649]; HSPB1 (IntAct/BioGRID) [PMID 31980649]; HSPB8 (BioGRID) [PMID 33961781]; HSPD1 (BioGRID) [PMID 28675297].
DUSP4 interacts with HSPH1 (IntAct/BioGRID) [PMID 31980649]; IMPDH2 (IntAct/BioGRID) [PMID 31980649]; ITPRID2 (IntAct/BioGRID) [PMID 31980649]; JUP (IntAct/BioGRID) [PMID 31980649]; LARS1 (IntAct/BioGRID) [PMID 31980649]; LRPPRC (BioGRID) [PMID 28675297]; LYAR (IntAct/BioGRID) [PMID 31980649]; LYN (IntAct/BioGRID) [PMID 31980649]; LYSMD1 (IntAct/BioGRID) [PMID 32296183]; LYSMD2 (IntAct/BioGRID) [PMID 32296183]; LZTS2 (IntAct/BioGRID) [PMID 32296183]; MAP2K6 (BioGRID) [PMID 27432908]; MAPK1 (IntAct/BioGRID/HPRD) [PMID 7535768, 16038800, 27432908, 27880917, 28675297, 31980649 and 2 more]; MAPK14 (IntAct/BioGRID/HPRD) [PMID 11387337, 16038800, 27432908, 28675297]; MAPK3 (BioGRID/HPRD) [PMID 7535768, 11387337, 19843478, 27432908]; MAPK8 (IntAct/BioGRID/HPRD) [PMID 11387337, 16038800, 19843478, 28675297]; MAPK9 (IntAct/BioGRID/HPRD) [PMID 8626452, 25241761, 28675297, 32296183]; MISP (IntAct/BioGRID) [PMID 31980649]; MTCH2 (BioGRID) [PMID 27432908]; MYO1B (IntAct/BioGRID) [PMID 31980649]; MYO1C (IntAct/BioGRID) [PMID 31980649]; NME2P1 (BioGRID) [PMID 27432908]; NOXA1 (IntAct/BioGRID) [PMID 32296183]; NUDT1 (BioGRID) [PMID 27432908]; NUDT10 (BioGRID) [PMID 27432908].
DUSP4 interacts with NUP50 (BioGRID) [PMID 27432908, 28675297]; NXN (BioGRID) [PMID 27432908]; PARK7 (BioGRID) [PMID 27432908]; PKP2 (IntAct/BioGRID) [PMID 31980649]; PLEC (IntAct/BioGRID) [PMID 31980649]; PLEKHF2 (IntAct/BioGRID) [PMID 32296183]; PPIA (BioGRID) [PMID 27432908]; PRDX5 (BioGRID) [PMID 27432908]; PRDX6 (BioGRID) [PMID 27432908]; PSMA1 (BioGRID) [PMID 28675297]; PSMA2 (BioGRID) [PMID 28675297]; PSMA3 (BioGRID) [PMID 28675297]; PSMB4 (BioGRID) [PMID 28675297]; PSMB5 (BioGRID) [PMID 28675297]; PSMC2 (IntAct/BioGRID) [PMID 31980649]; PSMC3 (IntAct/BioGRID) [PMID 28675297, 31980649]; PSMC4 (IntAct/BioGRID) [PMID 31980649]; PSMC5 (IntAct/BioGRID) [PMID 28675297, 31980649]; PSMC6 (IntAct/BioGRID) [PMID 28675297, 31980649]; PSMD1 (BioGRID) [PMID 28675297]; PSMD11 (IntAct/BioGRID) [PMID 28675297, 31980649]; PSMD14 (IntAct/BioGRID) [PMID 31980649]; PSMD3 (IntAct/BioGRID) [PMID 31980649]; PSMD7 (IntAct/BioGRID) [PMID 31980649]; PTPN12 (IntAct/BioGRID) [PMID 31980649].
DUSP4 interacts with QKI (BioGRID) [PMID 27432908]; RNF187 (BioGRID) [PMID 27432908]; SDHA (BioGRID) [PMID 27432908]; SF3A1 (IntAct/BioGRID) [PMID 31980649]; SRM (BioGRID) [PMID 27432908]; SRSF6 (IntAct/BioGRID) [PMID 31980649]; TECR (IntAct/BioGRID) [PMID 31980649]; TEPSIN (IntAct/BioGRID) [PMID 32296183]; TMOD3 (IntAct/BioGRID) [PMID 31980649]; TNPO3 (BioGRID) [PMID 27432908, 28675297]; TRAF1 (IntAct/BioGRID) [PMID 32296183]; UBE2L3 (BioGRID) [PMID 27432908]; USP11 (BioGRID) [PMID 28675297]; USP47 (BioGRID) [PMID 28675297]; VARS1 (IntAct/BioGRID) [PMID 31980649]; VPS29 (BioGRID) [PMID 27432908]; ZNF426 (IntAct/BioGRID) [PMID 32296183]; ZNF655 (IntAct/BioGRID) [PMID 32296183].